Phenotype: male mating efficiency reduced
Species: Caenorhabditis elegans
Database: WormBase phenotype annotations
Description: The number of cross progeny sired by males is reduced compared to control.
Identifier: WBPhenotype:0000843
Parent terms: is a male mating variant
Child terms with annotated genes: male mating efficiency eliminated (4)

Genes whose perturbation gives this phenotype (71):
- adt-1 (A disintegrin and metalloproteinase with thrombospondin motifs adt-1;Peptidase M12B domain-containing protein): (allele) WBPaper00005189
- bar-1 (Beta-catenin/armadillo-related protein 1): (allele) WBPaper00004408
- bus-18 (Lysophosphatidylinositol acyltransferase 10): (allele) WBPaper00026735
- ccpp-1 (Cytosolic carboxypeptidase 1): (allele) WBPaper00031689
- che-10 (Rootletin): (allele) WBPaper00000932
- che-11 (WD_REPEATS_REGION domain-containing protein): (allele) WBPaper00000932
- che-12 (Crescerin-like protein che-12): (allele) WBPaper00000932
- che-13 (Intraflagellar transport protein che-13): (allele) WBPaper00000932
- che-14 (SSD domain-containing protein): (allele) WBPaper00000932
- che-2 (WD_REPEATS_REGION domain-containing protein): (allele) WBPaper00000932
- che-3 (Cytoplasmic dynein 2 heavy chain 1): (allele) WBPaper00000503; (allele) WBPaper00000932
- cil-7 (CILiary localization): (allele) WBPaper00031689
- cog-1 (Homeobox domain-containing protein): (allele) WBPaper00005610
- daf-10 (Intraflagellar transport protein 122 homolog): (allele) WBPaper00000503; (allele) WBPaper00000932
- daf-19 (RFX-like transcription factor daf-19): (allele) WBPaper00002149; (allele) WBPaper00037652; (allele) WBPaper00046396
- daf-6 (SSD domain-containing protein): (allele) WBPaper00000503
- dyf-1 (Tetratricopeptide repeat protein 30 homolog): (allele) WBPaper00002087
- dyf-11 (TRAF3-interacting protein 1): (allele) WBPaper00002087
- dyf-13 (Intraflagellar transport protein 56 homolog): (allele) WBPaper00002087
- dyf-3 (Clusterin-associated protein 1 homolog): (allele) WBPaper00002087
- dyf-4 (Protein dyf-4): (allele) WBPaper00002087
- dyf-5 (Serine/threonine-protein kinase dyf-5): (allele) WBPaper00002087
- dyf-6 (Intraflagellar transport protein 46 homolog): (allele) WBPaper00002087
- dyf-7 (Protein dyf-7): (allele) WBPaper00002087
- dyf-9: (allele) WBPaper00002087
- eff-1 (Protein kinase domain-containing protein): (allele) WBPaper00005122
- egl-10 (Regulator of G-protein signaling egl-10): (allele) WBPaper00001133
- egl-14: (allele) WBPaper00000635
- egl-18 (Putative transcription factor egl-18): (allele) WBPaper00004408
- egl-2 (Potassium voltage-gated channel protein eag): (allele) WBPaper00000635
- egl-43 (Zinc finger protein egl-43): (allele) WBPaper00001133
- egl-44 (TEA domain-containing protein;Transcription enhancer factor-like protein egl-44): (allele) WBPaper00001133
- egl-45 (Eukaryotic translation initiation factor 3 subunit A): (allele) WB:WBVar00089875
- egl-46 (Transcription factor egl-46): (allele) WBPaper00001133
- egl-47 (putative G-protein coupled receptor egl-47): (allele) WBPaper00001133
- egl-50: (allele) WBPaper00001133
- emb-26: (allele) WB:WBVar00145380
- F55A8.7: (allele) WBPaper00004408
- fbf-1 (Fem-3 mRNA-binding factor 1): (RNAi) WBPaper00004396
- fbf-2 (Fem-3 mRNA-binding factor 2): (RNAi) WBPaper00004396
- hyls-1 (Centriolar and ciliogenesis-associated protein hyls-1;Hydrolethalus syndrome protein 1 homolog): (allele) WBPaper00035062
- inpp-5K (Inositol polyphosphate 5-phosphatase): (allele) WBPaper00031689
- let-23 (Receptor tyrosine-protein kinase let-23;receptor protein-tyrosine kinase): (allele) WBPaper00000762
- lex-1 (Tat-binding homolog 7): (allele) WB:WBVar00146379; (allele) WB:WBVar00146385
- mab-21 (Protein male abnormal 21): (allele) WB:WBVar00000583
- madd-2 (E3 ubiquitin-protein ligase TRIM9): (allele) WBPaper00027335
- mec-1 (BPTI/Kunitz inhibitor domain-containing protein;CRE-MEC-1 protein;Papilin): (allele) WBPaper00000932
- mec-8 (RRM domain-containing protein): (allele) WBPaper00000932
- nck-1 (NCK (Non-Catalytic region of tyrosine Kinase) adaptor protein family): (allele) WBPaper00038275
- ncs-4 (EF-hand domain-containing protein): (allele) WBPaper00046422
- ogt-1 (UDP-N-acetylglucosamine--peptide N-acetylglucosaminyltransferase;protein O-GlcNAc transferase): (allele) WBPaper00064694
- osm-1 (Intraflagellar transport protein osm-1): (allele) WBPaper00000932
- osm-3 (Osmotic avoidance abnormal protein 3): (allele) WBPaper00000932
- osm-5 (Intraflagellar transport protein 88 homolog): (allele) WBPaper00000932
- osm-6 (Intraflagellar transport protein 52 C-terminal domain-containing protein): (allele) WBPaper00000932
- pha-1 (F-box domain-containing protein;FTH domain-containing protein): (allele) WBPaper00032000
- pkd-2 (Polycystin-2): (allele) WBPaper00031689
- rax-4: (allele) WBPaper00027335
- rax-5: (allele) WBPaper00027335
- rax-6: (allele) WBPaper00027335
- sax-2 (MOR2-PAG1_N domain-containing protein;Protein furry C-terminal domain-containing protein): (allele) WBPaper00027335
- shl-1 (BTB domain-containing protein): (allele) WBPaper00046422
- spk-1 (Serine/threonine-protein kinase spk-1): (RNAi) WBPaper00004476
- sqt-3 (Collagen triple helix repeat protein;Cuticle collagen 1): (allele) WBPaper00003348
- tbb-4 (Tubulin beta-4 chain): (allele) WBPaper00002087
- unc-27 (Troponin I 2): (allele) WBPaper00027335
- unc-55 (Nuclear hormone receptor unc-55): (RNAi) WBPaper00032054
- unc-79 (Uncoordinated protein 79): (allele) WBPaper00000958
- xbx-1 (Cytoplasmic dynein 2 light intermediate chain 1): (allele) WBPaper00031689
- Y48A6C.11: (allele) WBPaper00032000
- Y48A6C.12: (allele) WBPaper00032000

Further genes annotated to more specific terms (4):
egl-27, egl-36, egl-5, lin-12
